dyscalculia
Homo sapiens, Rat Genome Database disease ontology annotations

A learning disability involving a math disability can cause such difficulties as learning math concepts (such as quantity, place value, and time), difficulty memorizing math facts, difficulty organizing numbers, and understanding how problems are organized on the page.

Identifier: DOID:12568
Synonyms: acalculia; Acquired Dyscalculia; Developmental Dyscalculia; disorder of arithmetical skills; Dyscalculias; mathematics disorder
Parent terms: is a learning disability
Evidence codes: IAGP association of genotype and phenotype

Genes annotated directly (4):
- CNKSR2 (connector enhancer of kinase suppressor of Ras 2): IAGP from ClinVar PMID:25741868
- KCNA1 (potassium voltage-gated channel subfamily A member 1): IAGP from ClinVar PMID:25741868
- SCN8A (sodium voltage-gated channel alpha subunit 8): IAGP from ClinVar PMID:23708187
- SMC1A (structural maintenance of chromosomes 1A): IAGP from ClinVar
